OLICERIDINE
Homo sapiens, Probes & Drugs

Targets (4):
- CYP2D6 (cytochrome P450 family 2 subfamily D member 6 (gene/pseudogene)): biochemical pActivity 5.34
- CYP3A4 (cytochrome P450 family 3 subfamily A member 4): biochemical pActivity 4.87
- KCNH2 (potassium voltage-gated channel subfamily H member 2): biochemical pActivity 5.26
- OPRM1 (opioid receptor mu 1): biochemical pActivity 8.52
